Organism: Mus musculus
Source: MSigDB 2026.2.Mm, GO cellular component

Members (9):
Hsp90ab1, Khdc3, Nlrp5, Ooep, Padi6, Pgam1, Pgam2, Scaper, Tle6

Gene list: GOCC_OOPLASM
ooplasm
Exact source: GO:1990917
